Organism: Homo sapiens
Source: Alliance of Genome Resources disease annotations
Evidence codes: IAGP association of genotype and phenotype

Associated genes (1):
- ERMARD (ER membrane associated RNA degradation): implicated, IAGP

Disease: periventricular nodular heterotopia 6
A periventricular nodular heterotopia that has material basis in heterozygous mutation in the ERMARD gene on chromosome 6q27.
Identifier: DOID:0061269
Synonyms: PVNH6
Parent terms: is a periventricular nodular heterotopia; is a autosomal dominant disease
